Compound: N-METHYLANTHRANILIC ACID
Species: Homo sapiens
Database: Probes & Drugs

Targets (5):
- ALDH1A1 (aldehyde dehydrogenase 1 family member A1): biochemical pActivity 4.55
- GLA (galactosidase alpha): biochemical pActivity 4.3
- HPGD (15-hydroxyprostaglandin dehydrogenase): biochemical pActivity 4.55
- HSD17B10 (hydroxysteroid 17-beta dehydrogenase 10): biochemical pActivity 4.5
- KDM4E (lysine demethylase 4E): biochemical pActivity 4.55
